# negative regulation of iron ion import across plasma membrane

Organism: Canis lupus familiaris
Source: Gene Ontology annotations
Aspect: biological process
Evidence codes: IEA electronic annotation

Any process that stops, prevents or reduces the frequency, rate or extent of iron ions import across plasma membrane.

Genes annotated directly (1):
- ISCU (iron-sulfur cluster assembly enzyme): involved in, IEA

Identifier: GO:1904439
Parent terms: is a negative regulation of iron ion transmembrane transport; is a regulation of iron ion import across plasma membrane
Regulates: negatively regulates iron ion import across plasma membrane
